Organism: Canis lupus familiaris
Source: Gene Ontology annotations
Aspect: molecular function
Evidence codes: IEA electronic annotation

Genes annotated directly (3):
- XRCC5 (X-ray repair cross complementing 5): enables, IEA
- NHEJ1 (non-homologous end joining factor 1): enables, IEA
- XRCC6 (X-ray repair cross complementing 6): contributes to, IEA

GO term: DNA end binding
Binding to DNA ends exposed by the creation of double-strand breaks (DSBs).
Identifier: GO:0045027
Parent terms: is a DNA binding
